regulation of microglial cell migration
Sus scrofa, Gene Ontology annotations

Any process that modulates the frequency, rate or extent of microglial cell migration.

Identifier: GO:1904139
Parent terms: is a regulation of glial cell migration; is a regulation of macrophage migration
Regulates: regulates microglial cell migration
Child terms with annotated genes: negative regulation of microglial cell migration (1); positive regulation of microglial cell migration (2)
Aspect: biological process
Evidence codes: IEA electronic annotation

Genes annotated directly (1):
- P2RY12 (purinergic receptor P2Y12): involved in, IEA

Further genes annotated to more specific terms (3):
- TREM2 (triggering receptor expressed on myeloid cells 2)
- STAP1 (signal transducing adaptor family member 1)
- CSF1 (colony stimulating factor 1)
